Organism: Saccharomyces cerevisiae S288C
Source: Gene Ontology annotations
Aspect: biological process
Evidence codes: IDA direct assay; IGI genetic interaction; IMP mutant phenotype

Genes annotated directly (4):
- CLB5 (B-type cyclin CLB5): involved in, IGI with CLB3 PMID:8319908; IGI with CLB6 PMID:8319908; IGI with CLB4 PMID:8319908; IMP PMID:8319908; 1 more
- CLB6 (B-type cyclin CLB6): involved in, IGI with CLB3 PMID:8319908; IGI with CLB4 PMID:8319908; IGI with CLB5 PMID:8319908
- DDI1 (Ddi1p): involved in, IMP PMID:31276951
- POL30 (proliferating cell nuclear antigen): involved in, IDA PMID:1682321

Complexes and other annotated entities (1):
- PCNA homotrimer: involved in, IDA PMID:1682321

Further genes annotated to more specific terms (10):
SUM1, NTG1, RIM1, DBF4, CDC28, MEC1, FKH1, MHR1, RFM1, FKH2

GO term: positive regulation of DNA replication
Any process that activates or increases the frequency, rate or extent of DNA replication.
Identifier: GO:0045740
Synonyms: up regulation of DNA replication; up-regulation of DNA replication; upregulation of DNA replication
Parent terms: is a regulation of DNA replication; is a positive regulation of DNA metabolic process
Regulates: positively regulates DNA replication
Child terms with annotated genes: positive regulation of DNA-templated DNA replication (10)
